# hypogonadotropic hypogonadism 8 with or without anosmia

Organism: Rattus norvegicus
Source: Alliance of Genome Resources disease annotations
Evidence codes: IEA electronic annotation

A hypogonadotropic hypogonadism that has material basis in homozygous or compound heterozygous mutation in the KISS1R gene on chromosome 19p13, sometimes in association with mutation in other genes.

Associated genes (1):
- Kiss1r (KISS1 receptor): implicated via orthology, IEA based on KISS1R (Hsa), Kiss1r (Mmu)

Identifier: DOID:0090074
Synonyms: HH8
Parent terms: is a autosomal recessive disease; is a hypogonadotropic hypogonadism; is a Olfaction Disorders
